# Large Proximal

Organism: Homo sapiens
Source: Enrichr library Enrichr Users Contributed Lists 2020
Set type: gene lists contributed by users
Resource: https://maayanlab.cloud/Enrichr

Genes (169):
ZMPSTE24, SRGAP3, FZD8, KCNK3, ATP11A, CLK1, TMEM26, RIMKLA, ENC1, CD276, NBL1, LSR, PCDHB9, CAPN2, THOC3, RHPN1, ZNF735, HYOU1, LAMC2, GGT7, CDK3, PCDHB10, GPC4, VSTM2L, BCAR3,
QSER1, TTYH3, ORAI2, HS2ST1, PRR16, C4A, MEX3D, FKBP1A, PAK1IP1, TBX1, ATAD1, TMEM220, ALOX15B, HMGN5, AMPD3, SAMD13, MID1, GFOD2, SPATS2L, RBP7, SLC10A7, TMEM45B, C4B, PEBP4, GPR137B,
MICOS10-NBL1, BMPR1A, TLE1, SPINT1, PDSS2, VEGFC, STRBP, SLC5A1, CPNE2, WSB2, TMEM168, OVGP1, GRIN3A, SLC37A1, KCTD12, NCAPD3, HDAC1, DBN1, BHLHE41, ZNF679, ALDH3A2, IL1R1, MMP15, TMT1A, BCAM,
PCSK6, PRSS8, RLN1, SEC14L1, MFSD6, WDR54, KHDRBS3, PLAT, KCNC2, PDIA4, GP2, MINPP1, MYBPC1, COL9A2, GLO1, VLDLR, CADPS, GDPD5, FKBP1C, CFAP263, RAMP1, AZGP1, RLN2, ZNF486, GLB1,
REXO2, PTEN, UGGT1, ZNF506, LAMC1, C4B_2, TMEM132A, PXDN, CCDC88C, CLSTN3, PCDHB16, CRISP3, RAB6B, LRRN1, RNLS, GNMT, PARD6A, ECE1, SLC7A2, PRRT3, CDR2L, CCNO, MMP11, LACTB, B4GALNT4,
NRP1, TMEM229B, ZNF467, MAGI2, LAT2, SFXN5, TRNT1, ATP7B, GLUD1, PTK7, EPCAM, AMMECR1, SSTR1, GLUD2, ZNF722, GAA, CCDC6, PLA2G7, TTC7B, RGS10, SIPA1L1, SRCIN1, FMNL2, HES1, F5,
TMEM87A, RAB43, TMEM123, GPR155, UGDH, ERG, TBX3, RSPH1, NKAIN1, INSM1, TTC9, HDAC9, EMB, PITPNC1, PEX10, PLA2G2A, FAM171A1, GNPTAB, TMEM106C
